Organism: Nakaseomyces glabratus CBS 138
Source: Gene Ontology annotations
Aspect: molecular function
Evidence codes: IEA electronic annotation

Genes annotated directly (1):
- CAGL0L11198g: enables, IEA

GO term: 5'-3' DNA/RNA helicase activity
Unwinding of a DNA/RNA duplex in the 5' to 3' direction, driven by ATP hydrolysis.
Identifier: GO:0033678
Synonyms: 5' to 3' DNA/RNA helicase activity; ATP-dependent 5' to 3' DNA/RNA helicase activity; ATP-dependent 5'-3' DNA/RNA helicase activity
Parent terms: is a DNA/RNA helicase activity
